microRNA set: ARF3
Species: Homo sapiens
Database: miEAA, NPInter mature

microRNAs (131):
- hsa-miR-1-3p
- hsa-miR-1197
- hsa-miR-1207-3p
- hsa-miR-1224-3p
- hsa-miR-1229-3p
- hsa-miR-125b-2-3p
- hsa-miR-125b-5p
- hsa-miR-1260a
- hsa-miR-1260b
- hsa-miR-1269a
- hsa-miR-128-3p
- hsa-miR-1290
- hsa-miR-130b-3p
- hsa-miR-1323
- hsa-miR-140-3p
- hsa-miR-15b-3p
- hsa-miR-17-3p
- hsa-miR-181a-3p
- hsa-miR-181b-5p
- hsa-miR-181c-3p
- hsa-miR-181d-5p
- hsa-miR-182-3p
- hsa-miR-1827
- hsa-miR-185-3p
- hsa-miR-187-3p
- hsa-miR-188-3p
- hsa-miR-1909-3p
- hsa-miR-1914-3p
- hsa-miR-206
- hsa-miR-21-3p
- hsa-miR-216a-3p
- hsa-miR-22-3p
- hsa-miR-224-3p
- hsa-miR-23a-3p
- hsa-miR-23b-3p
- hsa-miR-25-3p
- hsa-miR-27a-3p
- hsa-miR-27b-3p
- hsa-miR-298
- hsa-miR-29b-2-5p
- hsa-miR-3065-3p
- hsa-miR-30a-3p
- hsa-miR-30b-3p
- hsa-miR-30c-1-3p
- hsa-miR-30d-3p
- hsa-miR-30e-3p
- hsa-miR-31-5p
- hsa-miR-3117-3p
- hsa-miR-3120-3p
- hsa-miR-3121-3p
- hsa-miR-3123
- hsa-miR-3138
- hsa-miR-3148
- hsa-miR-3153
- hsa-miR-3154
- hsa-miR-3158-3p
- hsa-miR-3169
- hsa-miR-3170
- hsa-miR-3173-3p
- hsa-miR-3174
- hsa-miR-3180-3p
- hsa-miR-3183
- hsa-miR-3184-3p
- hsa-miR-3190-5p
- hsa-miR-320a-3p
- hsa-miR-320b
- hsa-miR-320c
- hsa-miR-320d
- hsa-miR-323a-3p
- hsa-miR-330-3p
- hsa-miR-331-3p
- hsa-miR-335-3p
- hsa-miR-342-3p
- hsa-miR-34a-3p
- hsa-miR-34c-3p
- hsa-miR-361-3p
- hsa-miR-362-3p
- hsa-miR-365a-3p
- hsa-miR-3681-3p
- hsa-miR-369-3p
- hsa-miR-370-3p
- hsa-miR-376c-3p
- hsa-miR-422a
- hsa-miR-423-5p
- hsa-miR-4253
- hsa-miR-4262
- hsa-miR-4270
- hsa-miR-4290
- hsa-miR-4306
- hsa-miR-4311
- hsa-miR-432-3p
- hsa-miR-4429
- hsa-miR-4458
- hsa-miR-449a
- hsa-miR-449b-3p
- hsa-miR-452-3p
- hsa-miR-485-3p
- hsa-miR-489-3p
- hsa-miR-491-3p
- hsa-miR-493-3p
- hsa-miR-495-3p
- hsa-miR-496
- hsa-miR-499a-3p
- hsa-miR-500a-3p
- hsa-miR-509-3-5p
- hsa-miR-509-3p
- hsa-miR-513b-5p
- hsa-miR-520a-3p
- hsa-miR-522-3p
- hsa-miR-525-3p
- hsa-miR-545-3p
- hsa-miR-548d-3p
- hsa-miR-548o-3p
- hsa-miR-552-3p
- hsa-miR-5688
- hsa-miR-575
- hsa-miR-598-3p
- hsa-miR-608
- hsa-miR-613
- hsa-miR-624-3p
- hsa-miR-640
- hsa-miR-650
- hsa-miR-660-5p
- hsa-miR-7-2-3p
- hsa-miR-708-3p
- hsa-miR-770-5p
- hsa-miR-888-3p
- hsa-miR-92a-2-5p
- hsa-miR-934
- hsa-miR-935
- hsa-miR-940
